# UDP-xylose transmembrane transport

Organism: Bos taurus
Source: Gene Ontology annotations
Aspect: biological process
Evidence codes: IEA electronic annotation

The directed movement of UDP-xylose into, out of or within a cell, or between cells, by means of some agent such as a transporter or pore. UDP-xylose is a substance composed of xylose in glycosidic linkage with uridine diphosphate.

Genes annotated directly (1):
- SLC35B4 (solute carrier family 35 member B4): involved in, IEA

Identifier: GO:0015790
Parent terms: is a pyrimidine nucleotide-sugar transmembrane transport
